Organism: Homo sapiens
Source: Enrichr library Rummagene signatures
Set type: gene sets mined from supplementary tables of open-access papers
Resource: https://rummagene.com/

Labelled down (107):
- UBE3A (ubiquitin protein ligase E3A)
- GH1 (growth hormone 1)
- ABL1 (ABL proto-oncogene 1, non-receptor tyrosine kinase)
- RIPK2 (receptor interacting serine/threonine kinase 2)
- IQCB1 (IQ motif containing B1)
- NPM1 (nucleophosmin 1)
- CDKN1B (cyclin dependent kinase inhibitor 1B)
- SUMO2 (small ubiquitin like modifier 2)
- CSNK2B (casein kinase 2 beta)
- REL (REL proto-oncogene, NF-kB subunit)
- SFPQ (splicing factor proline and glutamine rich)
- CSHL1 (chorionic somatomammotropin hormone like 1)
- GABARAPL2 (GABA type A receptor associated protein like 2)
- YWHAQ (tyrosine 3-monooxygenase/tryptophan 5-monooxygenase activation protein theta)
- KAT5 (lysine acetyltransferase 5)
- VHL (von Hippel-Lindau tumor suppressor)
- MSN (moesin)
- PSMB3 (proteasome 20S subunit beta 3)
- COPS5 (COP9 signalosome subunit 5)
- VIM (vimentin)
- TFE3 (transcription factor binding to IGHM enhancer 3)
- VDAC1 (voltage dependent anion channel 1)
- DFFA (DNA fragmentation factor subunit alpha)
- DHX9 (DExH-box helicase 9)
- TK1 (thymidine kinase 1)
- PABPC3 (poly(A) binding protein cytoplasmic 3)
- UBC (ubiquitin C)
- TNIK (TRAF2 and NCK interacting kinase)
- SP1 (Sp1 transcription factor)
- MAP3K5 (mitogen-activated protein kinase kinase kinase 5)
- NDRG1 (N-myc downstream regulated 1)
- SRSF3 (serine and arginine rich splicing factor 3)
- TAB2 (TGF-beta activated kinase 1 (MAP3K7) binding protein 2)
- NUCLEOLIN (nucleolin multifunctional protein)
- ANXA7 (annexin A7)
- DNMT1 (DNA methyltransferase 1)
- EP300 (EP300 lysine acetyltransferase)
- XRCC6 (X-ray repair cross complementing 6)
- APP (amyloid beta precursor protein)
- TUFM (Tu translation elongation factor, mitochondrial)
- POMP (proteasome maturation protein)
- EIF1B (eukaryotic translation initiation factor 1B)
- FN1 (fibronectin 1)
- HNRNPR (heterogeneous nuclear ribonucleoprotein R)
- TANK (TRAF family member associated NFKB activator)
- MAP3K1 (mitogen-activated protein kinase kinase kinase 1)
- UBQLN1 (ubiquilin 1)
- NME2 (NME/NM23 nucleoside diphosphate kinase 2)
- RPS3A (ribosomal protein S3A)
- EGR1 (early growth response 1)
- ECHS1 (enoyl-CoA hydratase, short chain 1)
- HNF1A (HNF1 homeobox A)
- PIK3R1 (phosphoinositide-3-kinase regulatory subunit 1)
- NME1-NME2 (NME1-NME2 readthrough)
- PABPC1 (poly(A) binding protein cytoplasmic 1)
- TRAF6 (TNF receptor associated factor 6)
- PSME3 (proteasome activator subunit 3)
- ARF6 (ARF GTPase 6)
- SRSF1 (serine and arginine rich splicing factor 1)
- MAGOH (mago homolog, exon junction complex subunit)
- MTOR (mechanistic target of rapamycin kinase)
- MCC (MCC regulator of Wnt signaling pathway)
- ACTA1 (actin alpha 1, skeletal muscle)
- PAK2 (p21 (RAC1) activated kinase 2)
- CSH2 (chorionic somatomammotropin hormone 2)
- PINX1 (PIN2 (TERF1) interacting telomerase inhibitor 1)
- SRPK1 (SRSF protein kinase 1)
- UBQLN4 (ubiquilin 4)
- HNF4A (hepatocyte nuclear factor 4 alpha)
- CSH1 (chorionic somatomammotropin hormone 1)
- HNRNPA3 (heterogeneous nuclear ribonucleoprotein A3)
- KIF5B (kinesin family member 5B)
- H2AX (H2A.X variant histone)
- CTPS1 (CTP synthase 1)
- CASP8 (caspase 8)
- MPG (N-methylpurine DNA glycosylase)
- PCLAF (PCNA clamp associated factor)
- PCNA (proliferating cell nuclear antigen)
- RPL31 (ribosomal protein L31)
- UBD (ubiquitin like modifier D)
- ATXN1 (ataxin 1)
- CBL (Cbl proto-oncogene)
- ARAF (A-Raf proto-oncogene, serine/threonine kinase)
- TARDBP (TAR DNA binding protein)
- NUDC (nuclear distribution C, dynein complex regulator)
- RAD23A (RAD23 nucleotide excision repair protein A)
- PCBP1 (poly(rC) binding protein 1)
- CALM3 (calmodulin 3)
- PRKAB1 (protein kinase AMP-activated non-catalytic subunit beta 1)
- GH2 (growth hormone 2)
- TNFRSF1A (TNF receptor superfamily member 1A)
- EPB41 (erythrocyte membrane protein band 4.1)
- SNCA (synuclein alpha)
- CSE1L (chromosome segregation 1 like)
- UBB (ubiquitin B)
- GRB2 (growth factor receptor bound protein 2)
- IKBKE (inhibitor of nuclear factor kappa B kinase subunit epsilon)
- CDC5L (cell division cycle 5 like)
- FTSJ1 (FtsJ RNA 2'-O-methyltransferase 1)
- GSK3B (glycogen synthase kinase 3 beta)
- IKBKG (inhibitor of nuclear factor kappa B kinase regulatory subunit gamma)
- ELAVL1 (ELAV like RNA binding protein 1)
- CRK (CRK proto-oncogene, adaptor protein)
- PSMA3 (proteasome 20S subunit alpha 3)
- NME2P1 (NME2 pseudogene 1)
- TRAF2 (TNF receptor associated factor 2)
- SGK1 (serum/glucocorticoid regulated kinase 1)

Gene list: PMC7053507-Data Sheet 1.docx-2-Down-regulated Network
Study: PMC7053507
